Ypel1
Mus musculus, miEAA, miRTarBase mature

microRNAs (3):
- mmu-miR-26a-5p
- mmu-miR-124-3p
- mmu-miR-223-3p
